Organism: Aspergillus nidulans FGSC A4
Source: Gene Ontology annotations
Aspect: molecular function
Evidence codes: IBA biological aspect of ancestor

Genes annotated directly (1):
- creC: enables, IBA

GO term: deubiquitinase activator activity
Binds to and increases the activity of a deubiquitinase.
Identifier: GO:0035800
Parent terms: is a peptidase activator activity
